severe combined immunodeficiency
Homo sapiens, Harmonizome dataset DISEASES Text-mining Gene-Disease Association Evidence Scores

A combined T cell and B cell immunodeficiency that is caused by a defect in several genes encoding for B and T lymphocytes resulting in individuals with non-functional immune systems. (Human Disease Ontology, DOID_627)

Set type: disease
Association: gene-disease associations from automated text-mining of biomedical literature
Measurement: association by text-mining

Genes (351):
ADA, IL2RG, JAK3, RAG1, CD34, DCLRE1C, RAG2, RFXAP, PRKDC, CD4, LMO2, RFX5, IL2, CD3G, RFX1, CIITA, CD3D, PNP, IL7R, CD38, AK2, IL2RA, RFXANK, AHCY, NOG,
LIG4, PLAU, CD19, HOXB4, ORAI1, TRAC, SH2D1A, JAK1, TADA1, CD40, CD40LG, IL7, CORO1A, THY1, HLA-C, NHEJ1, NANOG, CD79A, XRCC6, CD44, STIM1, ADK, HLA-DRB1, FOXN1, PROM1,
ATN1, SRC, DOCK8, PGK1, HACD1, HLA-A, THPO, CXCL12, LILRB4, IL4, FLT3, IL6, SEC11A, TAP2, SP110, OR4N4, MEIG1, AGBL2, SOX2, TMPO, IL15, TYK2, TNF, TP53, BTK,
ITGAL, ADA2, HLA-B, LRRC2, NOTCH1, XRCC4, BMI1, FOXP3, JAK2, IL3, ICAM1, NOLC1, CD247, LCK, CHD9, IL10, CD69, CDK2AP2, PTPN12, FASLG, MFNG, IL21, PTPRD, NCAM1, GLB1,
IGHV3-30, DCK, SLC6A7, STAT5A, CD80, KITLG, CSF2, ABCG2, TAL1, FUT1, CD5, ATM, NT5E, NFX1, HBA1, CT83, EFNA5, TSPO, HES3, CD7, CASP3, HBA2, TERT, NFYA, CYB5R3,
SEPTIN4, SELL, ALB, ANK1, EXOC3, CD86, ITGAM, AHCYL2, DNTT, TGFB1, CD48, CXCR4, MAT2B, PTPN11, ABCB5, B2M, PRF1, FLT3LG, PSMA7, APBB1IP, CCR5, CERS5, INS, IFNA1, TTC7A,
RASSF8, NEUROG3, TNFSF10, UBE2G1, KLF4, STAT3, PTPRC, CDKN1A, TNFSF13B, CARD11, STAT1, SLC46A1, SYK, CD33, IL1A, CCAR1, RNASEH1, HRAS, BCL2L1, RASSF7, PLAC8, LARGE1, FN1, XRCC5, NES,
PDX1, CD27, AK7, TCF4, EPCAM, B3GAT1, CD1C, ABCA5, CLEC12A, TAPBP, CD3E, PASD1, METAP2, CDKN2A, NFAT5, PCNA, IL15RA, STAT6, BCKDK, SOX1, IL1R1, CCND2, AHCYL1, MIR19A, CLCF1,
KREMEN1, SEMA3E, AOX1, FER, DHDH, PREB, RPS6KA2, VCAM1, HOXA3, EGFR, PYGB, CERS1, PYGL, MECOM, LTK, F9, PRMT6, CCND1, LOC102724852, CCN1, AR, IL1B, JUND, GHR, RPL34,
NFKBIB, HLA-DRB4, PYGM, MMP2, SCIN, SOX17, RASGRP3, NFKBIA, FUT4, THBS2, IRAK4, DNAJC6, AMPD3, EEF1A1P6, MMP11, RAD54L, KIF23, CXCL2, ERBB2, IFNG, ITGB2, SRY, BEND3, METAP1, CXCL14,
LY9, IL17A, CERS2, IL13, FGF2, CD93, CD276, LGALS1, AICDA, RAPH1, DEFA3, MYF5, CXCL8, CD83, MTOR, CD1E, CBX3, CD24, CCL2, AKT1, DLL1, PCGF2, CD164, IGF1, XIAP,
TFIP11, SLAMF6, GFI1B, CD84, BAX, CCR7, NELFCD, CORO1B, CORO1C, NT5C, AK1, PTPRJ, NME4, GFI1, BRWD1, AGPS, CKMT2, LMO1, KLRC1, KLRD1, DPYS, PAPSS1, CXCL11, USP6, NUDT10,
XBP1, HLA-DMA, TUB, EEF1A1, LAG3, MICA, GBA1, BCL2L11, AIRE, DUSP5, LYL1, SBDS, LY6E, TAP1, ARAF, STIL, WNT2B, CFP, CD74, CASQ2, CASQ1, APRT, TSLP, PRDM16, CAMK2B,
HLA-E, ADSL, PTPN6, CRLF2, IL4R, IDS, HLA-DRB5, HLA-DQB1, PKLR, RRM1, IRAK1, MEF2C, CRLF1, VAV1, SOCS1, PI3, HLA-DQB3, CD70, PKM, STAT5B, OAT, PLCG1, MBL2, OTC, IRS1,
HPRT1
